Gene list: RNA localization (GO:0006403)
Species: Drosophila melanogaster
Database: FlyEnrichr library GO Biological Process GeneRIF Predicted zscore
Set type: genes predicted for the term from their co-expression with genes already linked to it

Genes (13):
krimp rig CoRest mu2 Tao spn-E Spc105R Nopp140 Nup98-96 SoYb piwi Nup214 PolH
